Organism: Rattus norvegicus
Source: Rat Genome Database disease ontology annotations
Evidence codes: ISO sequence orthology

Genes annotated directly (2):
- Eng (endoglin): ISO from ClinVar PMID:25741868
- Rnf213 (ring finger protein 213): ISO from CTD; ISO from ClinVar PMID:25278557 | susceptibility, ISO from OMIM

Disease: Moyamoya Disease 2
Identifier: DOID:9007536
Synonyms: MYMY2; RNF213-related condition
Parent terms: is a Moyamoya disease
